Quinolines
Homo sapiens, Harmonizome dataset CTD Gene-Chemical Interactions

A class of aromatic heterocyclic compounds each of which contains a benzene ring ortho fused to carbons 2 and 3 of a pyridine ring. (Chemical Entities of Biological Interest Ontology, CHEBI_26513)

Link: http://ctdbase.org/detail.go?type=chem&acc=D011804
Set type: chemical
Association: gene-chemical associations by manual literature curation
Measurement: association by literature curation

Genes (9):
- ADORA3 (adenosine A3 receptor)
- CASP3 (caspase 3)
- CCNB1 (cyclin B1)
- CDK1 (cyclin dependent kinase 1)
- CYP2E1 (cytochrome P450 family 2 subfamily E member 1)
- NCOA1 (nuclear receptor coactivator 1)
- NR1H4 (nuclear receptor subfamily 1 group H member 4)
- PARP1 (poly(ADP-ribose) polymerase 1)
- TSPO (translocator protein)
